Organism: Gallus gallus
Source: Gene Ontology annotations
Aspect: cellular component
Evidence codes: IBA biological aspect of ancestor; IEA electronic annotation

Genes annotated directly (3):
- VPS26A: part of, IBA; IEA
- VPS29: part of, IEA
- VPS35: part of, IEA

GO term: retromer, cargo-selective complex
The trimeric subcomplex of the retromer, believed to be closely associated with the membrane. This trimeric complex is responsible for recognizing and binding to cargo molecules. The complex comprises three Vps proteins in both yeast and mammalian cells: Vps35p, Vps29p, and Vps26p in yeast, and VPS35, VPS29 and VPS26A or VPS26B in mammals.
Identifier: GO:0030906
Synonyms: cargo-selective retromer subcomplex; retromer complex, inner shell; retromer CSC; retromer, cargo recognition complex; retromer, CRC
Parent terms: is a membrane protein complex; part of retromer complex
